Organism: Homo sapiens
Source: Human Phenotype Ontology gene annotations

Genes with this phenotype in their diseases (3):
- EYA1 (EYA transcriptional coactivator and phosphatase 1): BOR syndrome (ORPHA:107, frequent)
- SIX1 (SIX homeobox 1): BOR syndrome (ORPHA:107, frequent)
- SIX5 (SIX homeobox 5): BOR syndrome (ORPHA:107, frequent)

Further genes annotated to more specific terms (7):
DDX11, FOXI1, FOXP2, GREB1L, KCNJ10, NEUROG1, SLC26A4

Phenotype: Aplasia/Hypoplasia of the cochlea
Absence or underdevelopment of the cochlea, a spiral shaped cavity in the inner ear, owing to a developmental defect.
Identifier: HP:0011395
Synonyms: Absent/small cochlea; Absent/underdeveloped cochlea
Parent terms: is a Abnormal cochlea morphology; is a Aplasia/Hypoplasia of the inner ear
Child terms with annotated genes: Hypoplasia of the cochlea (9); Cochlear aplasia (1)
